HAUS complex
Macaca mulatta, Gene Ontology annotations

A protein complex that localizes to interphase centrosomes and to mitotic spindle tubules and regulates mitotic spindle assembly and centrosome integrity; in human, the complex consists of eight subunits, some of which are homologous to subunits of the Drosophila Augmin complex.

Identifier: GO:0070652
Synonyms: HAUS augmin complex
Parent terms: is a microtubule associated complex
Aspect: cellular component
Evidence codes: IBA biological aspect of ancestor; IEA electronic annotation

Genes annotated directly (1):
- HAUS1 (HAUS augmin like complex subunit 1): part of, IEA; IBA

Genes annotated directly: part of, IBA; IEA (4):
- HAUS2 (HAUS augmin like complex subunit 2)
- HAUS4 (HAUS augmin like complex subunit 4)
- HAUS5 (HAUS augmin like complex subunit 5)
- HAUS7 (HAUS augmin like complex subunit 7)

Genes annotated directly: part of, IEA (4):
HAUS3 HAUS6 HAUS8 POLN
